# ZACOPRIDE

Organism: Homo sapiens
Source: Probes & Drugs

Targets (14):
- CHRNA7 (cholinergic receptor nicotinic alpha 7 subunit): cellular pActivity 5.15
- HTR2A (5-hydroxytryptamine receptor 2A): biochemical pActivity 5.87
- HTR2B (5-hydroxytryptamine receptor 2B): biochemical pActivity 6.29
- HTR2C (5-hydroxytryptamine receptor 2C): biochemical pActivity 6.1
- HTR3A (5-hydroxytryptamine receptor 3A): biochemical pActivity 9.12; cellular pActivity 8.88
- HTR3B (5-hydroxytryptamine receptor 3B): biochemical pActivity 9.12; cellular pActivity 8.88
- HTR3C (5-hydroxytryptamine receptor 3C): biochemical pActivity 9.3
- HTR3D (5-hydroxytryptamine receptor 3D): biochemical pActivity 9.3
- HTR3E (5-hydroxytryptamine receptor 3E): biochemical pActivity 9.3
- HTR4 (5-hydroxytryptamine receptor 4): agonist; biochemical pActivity 5.75
- HTR5A (5-hydroxytryptamine receptor 5A): biochemical pActivity 4.8
- HTR5BP (5-hydroxytryptamine receptor 5B, pseudogene): biochemical pActivity 6.0
- HTR7 (5-hydroxytryptamine receptor 7): biochemical pActivity 6.13
- MAPK1 (mitogen-activated protein kinase 1): biochemical pActivity 4.4
